# mmu-miR-29c-5p

Organism: Mus musculus
Source: DIANA-TarBase v9

Targets supported by HITS-CLIP (44):
- Mapk8ip3 (mitogen-activated protein kinase 8 interacting protein 3)
- Ryr2 (ryanodine receptor 2, cardiac)
- Pfdn5 (prefoldin 5)
- Trio (triple functional domain (PTPRF interacting))
- Tgs1 (trimethylguanosine synthase 1)
- Zfp292 (zinc finger protein 292)
- Mrpl10 (mitochondrial ribosomal protein L10)
- Cbx6 (chromobox 6)
- Tnrc6c (trinucleotide repeat containing 6c)
- Atp5f1b (ATP synthase F1 subunit beta)
- Zfp462 (zinc finger protein 462)
- Lats1 (large tumor suppressor)
- Prpf40a (pre-mRNA processing factor 40A)
- Kremen1 (kringle containing transmembrane protein 1)
- Flnc (filamin C, gamma)
- Mims1 (mitochondrial inner membrane scaffold 1)
- Cs (citrate synthase)
- Hrc (histidine rich calcium binding protein)
- Ppp6c (protein phosphatase 6, catalytic subunit)
- Emc3 (ER membrane protein complex subunit 3)
- Cav2 (caveolin 2)
- Mtus1 (mitochondrial tumor suppressor 1)
- Nrap (nebulin-related anchoring protein)
- Virma (vir like m6A methyltransferase associated)
- Nono (non-POU-domain-containing, octamer binding protein)
- Shb (src homology 2 domain-containing transforming protein B)
- Mgat1 (mannoside acetylglucosaminyltransferase 1)
- E130308A19Rik (RIKEN cDNA E130308A19 gene)
- Map7d1 (MAP7 domain containing 1)
- Cbfb (core binding factor beta)
- Ncoa3 (nuclear receptor coactivator 3)
- Cct4 (chaperonin containing TCP1 subunit 4)
- Dsp (desmoplakin)
- Pakap (paralemmin A kinase anchor protein)
- Eln (elastin)
- Pigs (phosphatidylinositol glycan anchor biosynthesis, class S)
- Rnf144b (ring finger protein 144B)
- Znfx1 (zinc finger, NFX1-type containing 1)
- Stx17 (syntaxin 17)
- Usp28 (ubiquitin specific peptidase 28)
- Zfand5 (zinc finger, AN1-type domain 5)
- Slc25a13 (solute carrier family 25 (mitochondrial carrier, adenine nucleotide translocator), member 13)
- Cavin4 (caveolae associated 4)
- Pnisr (PNN interacting serine/arginine-rich)
